Organism: Homo sapiens
Source: Enrichr library Rummagene transcription factors
Set type: gene sets mined from supplementary tables of open-access papers
Resource: https://rummagene.com/

Genes (14):
CTSK, RBM28, FOXP4, RGL2, ZFP36, EGR1, ADAMTS1, TXNIP, ADAMTS5, SERPINH1, HBEGF, PDE4B, CTDSPL2, WRAP53

Gene list: PMC7940623-41467 2021 21725 MOESM11 ESM.xlsx-Extended Data Table 9 regulons-EGR1 Extended EGR1
Study: PMC7940623
